# NOV

Organism: Homo sapiens
Source: Harmonizome dataset Pathway Commons Protein-Protein Interactions
Set type: interacting protein
Association: protein-protein associations from low-throughput or high-throughput protein-protein interaction data
Measurement: association by data aggregation

nephroblastoma overexpressed. The protein encoded by this gene is a small secreted cysteine-rich protein and a member of the CCN family of regulatory proteins. CNN family proteins associate with the extracellular matrix and play an important role in cardiovascular and skeletal development, fibrosis and cancer development. [provided by RefSeq, Feb 2009] (NCBI Entrez Gene Database, 4856)

Genes (17):
- ITGAV (integrin subunit alpha V)
- S100A4 (S100 calcium binding protein A4)
- INS (insulin)
- NOTCH1 (notch receptor 1)
- CDK2 (cyclin dependent kinase 2)
- CCN2 (cellular communication network factor 2)
- GJA1 (gap junction protein alpha 1)
- ITGB1 (integrin subunit beta 1)
- DLL1 (delta like canonical Notch ligand 1)
- IGF2 (insulin like growth factor 2)
- IGF1 (insulin like growth factor 1)
- FBLN1 (fibulin 1)
- POLR2L (RNA polymerase II, I and III subunit L)
- FN1 (fibronectin 1)
- ITGB3 (integrin subunit beta 3)
- ADSL (adenylosuccinate lyase)
- CDKN1A (cyclin dependent kinase inhibitor 1A)

Link: http://www.ncbi.nlm.nih.gov/gene/4856
